# microtubule sliding

Organism: Danio rerio
Source: Gene Ontology annotations
Aspect: biological process
Evidence codes: IEA electronic annotation

The movement of one microtubule along another microtubule.

Genes annotated directly (2):
- pafah1b1b (platelet-activating factor acetylhydrolase 1b, regulatory subunit 1b): involved in, IEA
- pafah1b1a (platelet-activating factor acetylhydrolase 1b, regulatory subunit 1a): involved in, IEA

Identifier: GO:0051012
Synonyms: microtubule translocation
Parent terms: is a microtubule-based movement
